Set: pentose metabolic process
Species: Homo sapiens
Database: Harmonizome dataset GO Biological Process Annotations 2015
Description: The chemical reactions and pathways involving a pentose, any monosaccharide with a chain of five carbon atoms in the molecule. (Gene Ontology, GO_0019321)
Link: http://amigo.geneontology.org/amigo/term/GO:0019321
Set type: biological process

Genes (11):
DCXR, DHDH, G6PD, NUDT5, OTOG, PGD, RBKS, RPE, TALDO1, TKT, XYLB
